GO Biological Process GeneRIF Predicted zscore
Organism: Drosophila melanogaster
Source: FlyEnrichr
Each entry lists genes predicted for the term from their co-expression with genes already linked to it.

## kinetochore assembly (GO:0051382)
Genes: Nup154, Ran, BubR1, pav

## lamellocyte differentiation (GO:0035171)
Genes: nito, Polr2A, Chro, Ino80, Cap-D2, jumu, Mi-2

## larval midgut cell programmed cell death (GO:0035096)
Genes: Src42A, kuz, Lam, Hem, Vang, Brf, Pabp2

## leucine biosynthetic process (GO:0009098)
Genes: disp, DIP2, sl

## leucine catabolic process (GO:0006552)
Genes: disp, DIP2, sl

## leucine metabolic process (GO:0006551)
Genes: disp, DIP2, sl

## lymph gland development (GO:0048542)
Genes: Vang, Ge-1, pav, Klp61F, vimar, emb, pds5, Cul4

## mRNA 3'-end processing (GO:0031124)
Genes: Prp40, CoRest, Uba2, Chro

## mRNA transcription by RNA polymerase II (GO:0042789)
Genes: BubR1, CoRest

## meiotic sister chromatid cohesion (GO:0051177)
Genes: Nup154, ADD1, BubR1, pav, CoRest, rig, Marcal1, feo

## membrane protein proteolysis (GO:0033619)
Genes: pzg, Chro, nito, Ino80, CoRest, XNP, gro, Prp40

## mitochondrial DNA replication (GO:0006264)
Genes: Caf1-55, Cpsf100

## mitochondrial protein processing (GO:0034982)
Genes: Dis3, IKKepsilon, p115, Elp3, Prp40, Cul4, su(f), Cpsf100

## mitochondrion localization (GO:0051646)
Genes: PolG1, feo, krimp, Phf7, l(3)mbt

## mitotic DNA damage checkpoint (GO:0044773)
Genes: Marcal1, rig, CoRest, Klp67A, CycD, dup, Nup154, mu2

## mitotic DNA replication initiation (GO:1902975)
Genes: Nup154, Mps1, Prp40, feo

## mitotic cell cycle arrest (GO:0071850)
Genes: His2Av, Caf1-55, Ran, CoRest, polo, Bub3, Prp40

## mitotic cell cycle checkpoint (GO:0007093)
Genes: Ran, ball, Caf1-55, His2Av, Incenp, CoRest

## mitotic cell cycle phase transition (GO:0044772)
Genes: nito, Cap-D2, pzg

## mitotic sister chromatid cohesion (GO:0007064)
Genes: Ran, Nup154, CycD, Marcal1, mu2

## mitotic sister chromatid segregation (GO:0000070)
Genes: dup, CycD, Pbp49, Mcm10, Rox8, Marcal1, Ran, FLASH

## mitotic spindle assembly checkpoint (GO:0007094)
Genes: Nup154, Ran, ball, Cap-D2, pav, Incenp

## morphogenesis of an epithelial fold (GO:0060571)
Genes: CtBP, disp, Prp40, pzg, sl

## morphogenesis of an epithelial sheet (GO:0002011)
Genes: Ge-1, Vang, kuz, aop, Src42A

## multicellular organism development (GO:0007275)
Genes: Ino80

## multicellular organism growth (GO:0035264)
Genes: Prp40, hay

## myoblast fusion (GO:0007520)
Genes: Sym, Ge-1, pds5, Cap-D2

## negative regulation of DNA-binding transcription factor activity (GO:0043433)
Genes: Lam, Prp40, Ino80

## negative regulation of MAPK cascade (GO:0043409)
Genes: kuz, cnk, Nup214, Ge-1

## negative regulation of R8 cell differentiation (GO:0045680)
Genes: Bub3, wls, Su(var)205, HDAC1, Lam, Caf1-55, Prp40, pzg

## negative regulation of apoptotic process (GO:0043066)
Genes: Prp40

## negative regulation of autophagy (GO:0010507)
Genes: Tak1, Hip14, drosha, gig, Polr2A, Kat60, Mer

## negative regulation of border follicle cell migration (GO:1903687)
Genes: Akap200, Src42A, Lam, pav

## negative regulation of cell death (GO:0060548)
Genes: Pak, Pak3, Git, kuz, CycY, Ge-1, Dark, Src42A

## negative regulation of cell division (GO:0051782)
Genes: CycD

## negative regulation of cell proliferation (GO:0008285)
Genes: pzg, Chro, nito

## negative regulation of cellular protein catabolic process (GO:1903363)
Genes: Ced-12, YL-1, Git, Src42A, alpha-Cat, pins

## negative regulation of dendrite morphogenesis (GO:0050774)
Genes: Ge-1, pds5, Klp61F, SMC1, vimar, rod, Spc105R, Sym

## negative regulation of developmental growth (GO:0048640)
Genes: sstn, CtBP, Ada3, Prp40, FLASH

## negative regulation of epithelial cell migration (GO:0010633)
Genes: cg, disp

